Organism: Mus musculus
Source: Alliance of Genome Resources disease annotations
Evidence codes: IEA electronic annotation

Associated genes (6):
- Flt4 (FMS-like tyrosine kinase 4): implicated via orthology, IEA based on FLT4 (Hsa)
- Vegfa (vascular endothelial growth factor A): marker via orthology, IEA based on VEGFA (Hsa)
- Ccn1 (cellular communication network factor 1): marker via orthology, IEA based on CCN1 (Hsa)
- Antxr1 (anthrax toxin receptor 1): implicated via orthology, IEA based on ANTXR1 (Hsa)
- Slc2a1 (solute carrier family 2 (facilitated glucose transporter), member 1): marker via orthology, IEA based on SLC2A1 (Hsa)
- Kdr (kinase insert domain protein receptor): implicated via orthology, IEA based on KDR (Hsa)

Further genes annotated to more specific terms (11):
- Hey1 (hairy/enhancer-of-split related with YRPW motif 1)
- Eif2ak4 (eukaryotic translation initiation factor 2 alpha kinase 4)
- Epas1 (endothelial PAS domain protein 1)
- Slc18a1 (solute carrier family 18 (vesicular monoamine), member 1)
- Mmp3 (matrix metallopeptidase 3)
- Hif1a (hypoxia inducible factor 1, alpha subunit)
- Ccnd1 (cyclin D1)
- Cxcr4 (C-X-C motif chemokine receptor 4)
- Vhl (von Hippel-Lindau tumor suppressor)
- Dll4 (delta like canonical Notch ligand 4)
- Notch4 (notch 4)

Disease: capillary hemangioma
A hemangioma that is characterized by the presence of capillary-sized vascular channels without prominent epithelioid endothelial cells.
Identifier: DOID:2725
Synonyms: capillary haemangioma; capillary hemangiomas; cellular hemangioma of infancy; congenital vascular hamartoma; congenital vascular naevus; infantile hemangioma
Parent terms: is a bone benign neoplasm; is a capillary disease; is a hemangioma; is a orbital disease
Child terms with annotated genes: pulmonary venoocclusive disease 2 (1); hemangioblastoma (10)
